H4C3 (Homo sapiens): relations recorded in MSigDB transcription factor motif sets

H4C3 has its expression controlled by CRX; ESRRA; MECOM; NKX2-1; PAX2; PITX2; RORA.